KPNA3 (Homo sapiens): relations recorded in curated interaction databases

KPNA3 interacts with ACE2 (BioGRID) [PMID 36057605]; ACIN1 (BioGRID) [PMID 35831314]; ACTR1A (BioGRID) [PMID 26344197]; AHCY (IntAct) [PMID 28877994]; AICDA (IntAct/DIP) [PMID 19412186]; AKIRIN2 (BioGRID) [PMID 34711951]; ANKRD11 (IntAct/BioGRID) [PMID 32296183]; APEX1 (BioGRID) [PMID 26186194]; APOL6 (IntAct/BioGRID) [PMID 25416956]; ARNT (BioGRID) [PMID 18187047]; ARRB1 (IntAct/BioGRID) [PMID 17353931]; ARRB2 (IntAct/BioGRID) [PMID 17353931]; ATG16L1 (BioGRID) [PMID 30196744]; ATM (BioGRID) [PMID 15929992]; ATOSB (IntAct/BioGRID) [PMID 32296183]; B2M (IntAct/BioGRID) [PMID 28514442, 33961781]; BAHD1 (IntAct/BioGRID) [PMID 32296183]; BAP1 (BioGRID) [PMID 35446349]; BARD1 (BioGRID) [PMID 22990118]; BOD1L1 (BioGRID) [PMID 35831314]; BPTF (BioGRID) [PMID 35831314]; BRCA1 (BioGRID) [PMID 26831064, 34591612]; BRD3 (IntAct/BioGRID) [PMID 30554943, 32296183]; BRD4 (BioGRID) [PMID 30554943, 31239290]; CALCOCO2 (BioGRID) [PMID 33545068].
KPNA3 interacts with CANX (BioGRID) [PMID 26344197]; CAVIN2 (BioGRID) [PMID 35831314]; CBX1 (IntAct/BioGRID) [PMID 21888893, 35271311]; CBX5 (IntAct/BioGRID) [PMID 20562864, 21888893]; CCDC102B (IntAct/BioGRID) [PMID 32296183]; CCNF (BioGRID) [PMID 36114006]; CDKN1B (IntAct/HPRD) [PMID 15057270]; CFTR (IntAct) [PMID 36012204]; CHD3 (BioGRID) [PMID 28977666]; CHUK (HPRD) [PMID 14743216]; CIC (BioGRID) [PMID 29844126]; CIT (BioGRID) [PMID 31586073]; CLEC16A (BioGRID) [PMID 36538041]; CLGN (BioGRID) [PMID 26344197]; CMYA5 (IntAct) [PMID 19343720]; COIL (IntAct/BioGRID/HPRD) [PMID 16713569, 34079125]; COP1 (BioGRID) [PMID 37689310]; COPB1 (BioGRID) [PMID 26344197]; COPS2 (BioGRID) [PMID 35831314]; COPS3 (BioGRID) [PMID 35831314]; CSE1L (IntAct) [PMID 10523667]; CTCF (BioGRID/HPRD) [PMID 14759373, 35831314]; CTDSPL2 (IntAct/BioGRID) [PMID 27880917, 35021089]; CTTN (IntAct) [PMID 28877994]; CUL3 (IntAct/BioGRID) [PMID 21145461, 35563538].
KPNA3 interacts with CUL4A (BioGRID) [PMID 32235678]; CUX2 (BioGRID) [PMID 33961781]; DCAF12 (BioGRID) [PMID 37689310]; DCAF4 (BioGRID) [PMID 37689310]; DDB2 (BioGRID) [PMID 37689310]; DDX21 (IntAct/BioGRID) [PMID 25416956, 33961781, 35271311]; DISC1 (IntAct) [PMID 31413325]; DYNC1I2 (BioGRID) [PMID 35831314]; EEF1G (BioGRID) [PMID 35831314]; EGLN3 (BioGRID) [PMID 26972000]; EPAS1 (BioGRID) [PMID 18187047]; EPHA2 (IntAct/BioGRID) [PMID 21988832]; ERCC3 (IntAct/BioGRID) [PMID 21988832, 32296183]; ESR1 (IntAct/BioGRID) [PMID 31527615]; ESR2 (IntAct/BioGRID) [PMID 32296183]; EZH2 (BioGRID) [PMID 27634302]; FAM204A (BioGRID) [PMID 26472760]; FAM50B (IntAct/BioGRID/HPRD) [PMID 16189514]; FAM90A1 (IntAct/BioGRID) [PMID 32296183, 35016035]; FAS (BioGRID) [PMID 34917906]; FBXW7 (BioGRID) [PMID 33658012]; FTL (IntAct/BioGRID) [PMID 25416956]; FZR1 (BioGRID) [PMID 33306668]; GATA6 (IntAct/BioGRID) [PMID 21988832]; GNL1 (BioGRID) [PMID 26344197].
KPNA3 interacts with GPS1 (BioGRID) [PMID 35831314]; GRB10 (IntAct/BioGRID) [PMID 32296183]; GRM1 (IntAct) [PMID 19084525]; GTF2H1 (BioGRID) [PMID 21988832]; GTF2IRD1 (BioGRID) [PMID 26275350]; GTF3C3 (BioGRID) [PMID 35831314]; H2AC18 (HPRD) [PMID 14759373]; H2AC19 (HPRD) [PMID 14759373]; H2AZ1 (HPRD) [PMID 14759373]; H2BC10 (BioGRID) [PMID 34079125]; H2BC4 (BioGRID) [PMID 34079125]; H2BC6 (BioGRID) [PMID 34079125]; H2BC7 (BioGRID) [PMID 34079125]; H2BC8 (BioGRID) [PMID 34079125]; H3-3A (BioGRID) [PMID 35831314]; H3-3B (BioGRID) [PMID 35831314]; HADHA (BioGRID) [PMID 35831314]; HADHB (BioGRID) [PMID 35831314]; HDAC1 (IntAct/BioGRID) [PMID 23752268]; HDAC2 (BioGRID) [PMID 35271311]; HEXIM2 (IntAct/BioGRID) [PMID 32296183]; HIF1A (BioGRID) [PMID 18187047]; HLA-B (IntAct) [PMID 17353931]; HMGA1 (BioGRID) [PMID 35271311]; HNRNPC (IntAct/BioGRID/HPRD) [PMID 10688190, 16189514, 19447967, 25416956, 35271311].
KPNA3 interacts with HNRNPCL1 (BioGRID) [PMID 33961781]; HNRNPU (BioGRID) [PMID 35271311]; HSF1 (IntAct/BioGRID) [PMID 25036637, 27173435]; HSP90B1 (BioGRID) [PMID 26344197]; HSPB1 (IntAct/BioGRID) [PMID 25277244]; HTT (IntAct) [PMID 17500595, 32814053]; HUWE1 (BioGRID) [PMID 35831314]; IER2 (IntAct/BioGRID) [PMID 26186194, 28514442, 33961781]; IKBKG (HPRD) [PMID 14743216]; ILF3 (BioGRID) [PMID 35271311]; IPO8 (BioGRID) [PMID 26344197]; IPO9 (BioGRID) [PMID 26344197]; KAT5 (IntAct/BioGRID) [PMID 32296183]; KIF22 (IntAct/BioGRID) [PMID 26496610, 28514442, 33961781, 35271311]; KMT2E (BioGRID) [PMID 26678539]; KPNA1 (BioGRID/HPRD) [PMID 14759373, 35831314]; KPNA2 (BioGRID) [PMID 26344197]; KPNA4 (IntAct/BioGRID) [PMID 22810585, 24981860, 26344197, 29370303, 33060197, 35271311 and 1 more]; KPNA5 (IntAct) [PMID 15057270]; KPNA6 (BioGRID) [PMID 22863883, 35831314]; KPNB1 (IntAct/BioGRID/HPRD) [PMID 9435235, 10523667, 26496610, 35271311]; L3MBTL4 (IntAct/BioGRID) [PMID 32296183]; LARP7 (IntAct/BioGRID) [PMID 18281698, 26725010, 29845934]; LCOR (IntAct/BioGRID) [PMID 26496610]; LMNA (IntAct/BioGRID/HPRD) [PMID 14759373, 24623722, 29568061, 35831314].
KPNA3 interacts with LRRK2 (IntAct) [PMID 31046837]; LTV1 (BioGRID) [PMID 35831314]; MACROH2A1 (BioGRID) [PMID 35831314]; MAP1B (BioGRID) [PMID 35831314]; MAP1LC3B (BioGRID) [PMID 31006538]; MAPK9 (IntAct/BioGRID) [PMID 32296183]; MAPRE1 (BioGRID) [PMID 35271311]; MAPT (IntAct) [PMID 35063084]; MAT2B (IntAct/BioGRID) [PMID 25416956, 32296183]; MAX (BIND) [PMID 12808131]; MCM4 (BioGRID) [PMID 22863883]; MCM6 (BioGRID) [PMID 22863883]; MDM4 (IntAct) [PMID 16511560]; MECP2 (IntAct/BioGRID) [PMID 24981860, 28514442, 33961781]; MED14 (BioGRID) [PMID 35271311]; MED9 (BioGRID) [PMID 35271311]; MEN1 (BioGRID) [PMID 23508102]; MEPCE (BioGRID) [PMID 17643375, 29845934]; MMS19 (BioGRID) [PMID 22863883]; MRGBP (BioGRID) [PMID 33961781]; MRTFA (IntAct) [PMID 20818336]; MTA1 (IntAct/BioGRID) [PMID 25416956, 26186194]; MVP (BioGRID) [PMID 24722188]; MYC (BIND/BioGRID) [PMID 12808131, 29467282]; MYCN (BioGRID) [PMID 35013218].
KPNA3 interacts with MYOD1 (IntAct/BioGRID) [PMID 21988832]; NACC1 (BioGRID) [PMID 22665369]; NAPA (IntAct) [PMID 28877994]; NAPG (IntAct) [PMID 28877994]; NCBP1 (IntAct/BioGRID) [PMID 26496610, 32960270, 35271311]; NCBP2 (IntAct/BioGRID) [PMID 26382858, 26496610, 29395067, 32960270]; NCBP3 (IntAct) [PMID 26382858, 32960270]; NFE2L2 (IntAct/BioGRID) [PMID 21988832]; NFKB1 (DIP/BioGRID/HPRD) [PMID 14743216, 35831314]; NFKB2 (BioGRID/HPRD) [PMID 14743216, 35831314]; NFKBIA (BioGRID/HPRD) [PMID 14743216, 35831314]; NFKBIB (BioGRID/HPRD) [PMID 14743216, 35831314]; NFKBIE (HPRD) [PMID 14743216]; NMNAT1 (IntAct/BioGRID) [PMID 32296183]; NOL7 (BioGRID) [PMID 24981860]; NOLC1 (BioGRID) [PMID 35271311]; NOP56 (BioGRID) [PMID 33961781]; NPM1 (IntAct/BioGRID/HPRD) [PMID 14759373, 20701745, 35271311, 35831314]; NPM3 (IntAct/BioGRID) [PMID 24981860]; NRDC (BioGRID) [PMID 26344197]; NRIP1 (IntAct) [PMID 35914814]; NT5C2 (BioGRID) [PMID 35831314]; NTRK1 (BioGRID) [PMID 25921289]; NUP153 (IntAct/BioGRID) [PMID 26496610]; NUP50 (IntAct/BioGRID) [PMID 25416956, 32296183, 33961781, 34079125].
KPNA3 interacts with NUPR1 (BioGRID) [PMID 32780723]; NUTF2 (IntAct) [PMID 15057270]; NXF1 (BioGRID) [PMID 29395067]; OGT (BioGRID) [PMID 32994395]; OTULIN (BioGRID) [PMID 36398858]; PARP1 (BioGRID/HPRD) [PMID 14759373, 34079125, 35271311, 35831314]; PCBP1 (BioGRID) [PMID 27684187]; PCNT (BioGRID) [PMID 34079125]; PHAX (BioGRID) [PMID 35271311, 35831314]; PHGDH (IntAct) [PMID 28877994]; PLEKHA4 (BioGRID) [PMID 31091453]; PLEKHA7 (IntAct) [PMID 28877994]; POLDIP3 (BioGRID) [PMID 26186194]; POLR1G (BioGRID) [PMID 34079125]; POLR2B (BioGRID) [PMID 35271311]; POLR2K (BioGRID) [PMID 35271311]; POLR3C (IntAct/BioGRID) [PMID 32296183]; POM121 (BioGRID) [PMID 33961781, 35271311]; POM121C (BioGRID) [PMID 33961781, 35271311]; PPM1D (IntAct/BioGRID) [PMID 27880917]; PRKN (BioGRID) [PMID 35256949]; PYHIN1 (BioGRID) [PMID 28077445]; RAD52 (IntAct/BioGRID) [PMID 32296183]; RAF1 (BioGRID) [PMID 36244648]; RAN (IntAct/BioGRID) [PMID 10523667, 15057270, 35271311].
KPNA3 interacts with RANBP1 (BioGRID) [PMID 35271311]; RANBP2 (BioGRID) [PMID 35271311]; RARA (BioGRID) [PMID 35271311, 35831314]; RB1 (IntAct/BioGRID) [PMID 34591612]; RBBP4 (BioGRID) [PMID 26491019, 35271311]; RCC1 (IntAct/BioGRID/HPRD) [PMID 10744690, 26186194, 28514442, 33961781]; RECQL4 (BioGRID) [PMID 29229926]; REL (BioGRID/HPRD) [PMID 14743216, 35831314]; RELA (IntAct/BioGRID/HPRD) [PMID 14743216, 27609421, 35831314]; RELB (HPRD) [PMID 14743216]; RNF4 (BioGRID) [PMID 33961781]; RPL11 (BioGRID) [PMID 35831314]; RPL26L1 (BioGRID) [PMID 35831314]; RPN1 (IntAct) [PMID 28877994]; RPRD1A (IntAct/BioGRID) [PMID 25416956]; RPRD1B (IntAct) [PMID 28877994]; RPS19 (BioGRID) [PMID 35831314]; RPS23 (BioGRID) [PMID 35831314]; RPS6KA2 (BioGRID) [PMID 31678930]; RPSA (IntAct) [PMID 28877994]; RRBP1 (IntAct) [PMID 28877994]; RRP1 (BioGRID) [PMID 35271311]; RSL1D1 (BioGRID) [PMID 35271311]; RSPRY1 (IntAct) [PMID 28877994]; SAE1 (BioGRID) [PMID 35271311].
KPNA3 interacts with SAFB (IntAct) [PMID 28877994]; SDC4 (IntAct) [PMID 28877994]; SEC13 (IntAct) [PMID 28877994]; SEC23A (IntAct) [PMID 28877994]; SEC23B (IntAct) [PMID 28877994]; SEC24C (IntAct) [PMID 28877994]; SEH1L (IntAct) [PMID 28877994]; SEMA7A (IntAct) [PMID 28877994]; SENP2 (BioGRID) [PMID 29969578]; SEPHS1 (IntAct) [PMID 28877994]; SEPTIN2 (IntAct) [PMID 28877994]; SEPTIN7 (IntAct) [PMID 28877994]; SERPINH1 (IntAct) [PMID 28877994]; SET (IntAct/HPRD) [PMID 14759373, 28877994]; SETD1A (IntAct) [PMID 28877994]; SF1 (IntAct) [PMID 26420826, 28877994]; SFPQ (IntAct) [PMID 28877994]; SGF29 (IntAct) [PMID 28877994]; SGTA (IntAct) [PMID 28877994]; SH3GL1 (IntAct) [PMID 28877994]; SH3KBP1 (IntAct) [PMID 28877994]; SHKBP1 (IntAct) [PMID 28877994]; SIPA1L3 (IntAct) [PMID 28877994]; SIRT1 (IntAct/BioGRID) [PMID 19343720]; SLBP (IntAct) [PMID 28877994].
KPNA3 interacts with SLC5A11 (IntAct/BioGRID) [PMID 25416956, 25910212]; SLX4 (IntAct) [PMID 19596235]; SMARCA4 (BioGRID) [PMID 35271311]; SMC5 (IntAct) [PMID 36373674]; SMN1 (IntAct) [PMID 28877994]; SMN2 (IntAct) [PMID 28877994]; SMTN (IntAct) [PMID 28877994]; SNRNP200 (BioGRID) [PMID 35831314]; SNRNP40 (BioGRID) [PMID 37689310]; SNRNP70 (IntAct) [PMID 28877994]; SNW1 (IntAct) [PMID 28877994]; SNX9 (IntAct) [PMID 28877994]; SORBS1 (IntAct) [PMID 28877994]; SORBS2 (IntAct) [PMID 28877994]; SPINT1 (IntAct) [PMID 28877994]; SPMIP9 (IntAct/BioGRID) [PMID 25416956]; SPTAN1 (IntAct) [PMID 28877994]; SPTBN1 (IntAct) [PMID 28877994]; SQSTM1 (IntAct/BioGRID) [PMID 28877994, 33545068, 34079125]; SRC (IntAct) [PMID 28877994]; SREBF2 (IntAct) [PMID 15057270]; SRRM2 (IntAct) [PMID 28877994]; SRRT (IntAct) [PMID 28877994]; SSR1 (IntAct) [PMID 28877994]; STOML2 (IntAct) [PMID 28877994].
KPNA3 interacts with STON2 (IntAct) [PMID 28877994]; TAF1 (BIND) [PMID 12808131]; TGM2 (HPRD) [PMID 10100610]; THRAP3 (BioGRID) [PMID 35831314]; TIPARP (BioGRID) [PMID 35439318]; TLE4 (BioGRID) [PMID 33361760]; TMCO1 (BioGRID) [PMID 26344197]; TMEM276 (IntAct/BioGRID) [PMID 32296183]; TNIP2 (BioGRID/HPRD) [PMID 14743216, 27609421]; TNIP3 (IntAct/BioGRID) [PMID 32296183]; TNPO1 (BioGRID) [PMID 35831314]; TOP2A (BioGRID/HPRD) [PMID 14759373, 35831314]; TP53BP1 (BioGRID) [PMID 22990118]; TRIM25 (IntAct) [PMID 20064372]; TRIM67 (BioGRID) [PMID 36215168]; TSSC4 (IntAct/BioGRID) [PMID 21516116, 25416956]; TUBA1B (BioGRID) [PMID 35831314]; UBE2M (BioGRID) [PMID 28581483]; UBXN7 (BioGRID) [PMID 26389662]; USP1 (BioGRID) [PMID 21466675]; USP42 (IntAct/BioGRID) [PMID 19615732]; USP9X (BioGRID) [PMID 35831314]; UVSSA (IntAct/BioGRID) [PMID 32296183]; VARS1 (BioGRID) [PMID 35831314]; WWP2 (BioGRID) [PMID 31048545].
KPNA3 interacts with ZBTB24 (IntAct/BioGRID) [PMID 25416956]; ZBTB34 (IntAct) [PMID 37650557]; ZC3H18 (BioGRID) [PMID 29298432]; ZCCHC10 (IntAct/BioGRID) [PMID 25416956]; ZCCHC12 (IntAct/BioGRID) [PMID 32296183]; ZFTRAF1 (BioGRID) [PMID 32296183]; ZMYND8 (BioGRID) [PMID 31753913]; ZNF131 (BioGRID) [PMID 17306895]; ZNF326 (BioGRID) [PMID 35271311]; ZNF512B (BioGRID) [PMID 33961781]; ZNF76 (IntAct/BioGRID) [PMID 32296183]; ZNF764 (IntAct/BioGRID) [PMID 32296183]; ZRANB1 (BioGRID) [PMID 35944360].
KPNA3 is in a complex with CHUK (CORUM) [PMID 14743216]; CTCF (CORUM) [PMID 14759373]; H2AC18 (CORUM) [PMID 14759373]; H2AC19 (CORUM) [PMID 14759373]; H2AZ1 (CORUM) [PMID 14759373]; IKBKG (CORUM) [PMID 14743216]; KPNA1 (CORUM) [PMID 14759373]; KPNB1 (IntAct) [PMID 10523667, 14681455, 20818336, 26173234]; LMNA (CORUM) [PMID 14759373]; NFKB1 (CORUM) [PMID 14743216]; NFKB2 (CORUM) [PMID 14743216]; NFKBIA (CORUM) [PMID 14743216]; NFKBIB (CORUM) [PMID 14743216]; NFKBIE (CORUM) [PMID 14743216]; NPM1 (CORUM) [PMID 14759373]; PARP1 (CORUM) [PMID 14759373]; REL (CORUM) [PMID 14743216]; RELA (CORUM) [PMID 14743216]; RELB (CORUM) [PMID 14743216]; TNIP2 (CORUM) [PMID 14743216]; TOP2A (CORUM) [PMID 14759373].